Organism: Homo sapiens
Source: Enrichr library Rare Diseases AutoRIF Gene Lists
Set type: genes associated with a disease
Resource: https://amp.pharm.mssm.edu/geneshot/

Genes (28):
- MBP (myelin basic protein)
- S100B (S100 calcium binding protein B)
- PEX26 (peroxisomal biogenesis factor 26)
- ZEB2 (zinc finger E-box binding homeobox 2)
- NRXN1 (neurexin 1)
- POMC (proopiomelanocortin)
- NSF (N-ethylmaleimide sensitive factor, vesicle fusing ATPase)
- NAV1 (neuron navigator 1)
- APOE (apolipoprotein E)
- CASP3 (caspase 3)
- PCDH19 (protocadherin 19)
- RPE (ribulose-5-phosphate-3-epimerase)
- GK (glycerol kinase)
- MAL (mal, T cell differentiation protein (MAL blood group))
- GSS (glutathione synthetase)
- HDC (histidine decarboxylase)
- APP (amyloid beta precursor protein)
- UNK (unk zinc finger)
- SLC2A1 (solute carrier family 2 member 1)
- TSC1 (TSC complex subunit 1)
- MRAS (muscle RAS oncogene homolog)
- MTOR (mechanistic target of rapamycin kinase)
- MARS1 (methionyl-tRNA synthetase 1)
- KCNAB2 (potassium voltage-gated channel subfamily A regulatory beta subunit 2)
- BAD (BCL2 associated agonist of cell death)
- RHO (rhodopsin)
- SCN1A (sodium voltage-gated channel alpha subunit 1)
- CIT (citron rho-interacting serine/threonine kinase)

Gene set: Precocious epileptic encephalopathy
